Organism: Macaca mulatta
Source: Gene Ontology annotations
Aspect: molecular function
Evidence codes: IBA biological aspect of ancestor; IEA electronic annotation

Genes annotated directly (1):
- PICALM (phosphatidylinositol binding clathrin assembly protein): enables, IEA; IBA

Genes annotated directly: enables, IEA (7):
- WDFY3 (WD repeat and FYVE domain containing 3)
- WDFY1 (WD repeat and FYVE domain containing 1)
- SNX9 (sorting nexin 9)
- ZFYVE16 (zinc finger FYVE-type containing 16)
- SNX10 (sorting nexin 10)
- EPB41 (erythrocyte membrane protein band 4.1)
- ZFYVE9 (zinc finger FYVE-type containing 9)

Genes annotated directly: enables, IBA; IEA (5):
- LOC703257
- FRMPD2 (FERM and PDZ domain containing 2)
- EEA1 (early endosome antigen 1)
- ZFYVE1 (zinc finger FYVE-type containing 1)
- SNAP91 (synaptosome associated protein 91)

GO term: 1-phosphatidylinositol binding
Binding to a phosphatidylinositol, a glycophospholipid with its sn-glycerol 3-phosphate residue is esterified to the 1-hydroxyl group of 1D-myo-inositol.
Identifier: GO:0005545
Parent terms: is a phospholipid binding
